Set: GOCC_NUCLEAR_MEMBRANE
Species: Mus musculus
Database: MSigDB 2026.2.Mm, GO cellular component
Description: nuclear membrane
Exact source: GO:0031965

Members (348):
Aaas, Ackr2, Adra1a, Adra1b, Aen, Ahctf1, Ak9, Akap6, Akirin1, Alox5, Alox5ap, Ambp, Ankrd17, Anxa4, Apc, Apeh, Aqp1, Arfgap1, Arl6ip6, Atp1b4, Atp2a3, Atp5mf, Bcl2, Bcl2l1, Bcl2l10,
Bok, Brap, Brip1, Brox, C9orf72, Canx, Casc3, Cav2, Ccnd1, Ccnd2, Ccni, Cd38, Cdh5, Cdk4, Cemip, Cenpv, Cep128, Cept1, Cers2, Clca2, Clic1, Clk1, Clmn, Cmtm3, Cnep1r1,
Cpne1, Cptp, Creb3l4, Cst3, Ctdnep1, Ctnnb1, Cuedc2, Dctn5, Dhcr7, Dhx37, Disp3, Dmpk, Dnajb12, Dnajb14, Dnajb2, Dnajc1, Dnajc2, Dpy19l2, Dtl, Dtx2, Dusp2, Duxf3, Duxf4, Dync2i2, Ebp,
Ednra, Ednrb, Egfr, Ei24, Emd, Eno1, Epc1, Epha3, Erbin, Ern1, Fam169a, Fam209, Fzr1, Gapdh, Gata6, Gch1, Gchfr, Ghrhr, Gle1, Gm49336, Gnaq, Grk5, Grm5, Gsto1, Gtf3c3,
Gtpbp4, Guca1b, H2bw2, Habp4, Hacd3, Hax1, Hmga1, Hoxa7, Hpn, Hsd11b1, Huwe1, Iffo1, Ifi27, Ifi27l2a, Ifi27l2b, Ift122, Iigp1, Il15ra, Inpp4a, Ints1, Ints2, Ints5, Ipo5, Itgb4, Itpr1,
Itpr3, Itprip, Kash5, Kcnh1, Kdr, Kif5b, Klhdc2, Kpna2, Kpna4, Kpnb1, Lbr, Lemd2, Lemd3, Lmna, Lmnb1, Lmnb2, Lpin1, Lrpprc, Lrrk2, Ltc4s, Lypla1, Maco1, Mad1l1, Mad2l1bp, Majin,
Mcm3ap, Mfsd10, Mindy3, Mlx, Mpl, Mrgprf, Mrps14, Mrps23, Mrtfa, Mtdh, Myct1, Myo6, Myof, Myorg, Nat8f3, Nat8f7, Nav3, Ndc1, Nemp1, Nemp2, Nlrp10, Nlrp6, Noc4l, Nos1, Nos1ap,
Npr1, Nr4a1, Nrm, Nrxn1, Nsf, Nsmf, Nucb2, Nudt1, Nudt9, Nup107, Nup133, Nup153, Nup155, Nup205, Nup210, Nup210l, Nup35, Nup42, Nup50, Nup54, Nup62, Nup85, Nup93, Nup98, Nutf2,
Osbpl3, Osbpl6, Osbpl7, Osbpl8, P2rx6, Pafah1b1, Pak1, Pak5, Pcm1, Pde4d, Phf11a, Phf11b, Phf11c, Phf11d, Phf20, Phf8, Phlpp1, Plcb1, Pld6, Plpp6, Plrg1, Pml, Pom121, Prickle1, Prkg2,
Prnp, Psen1, Psen2, Ptgds, Ptger3, Ptger4, Ptgs2, Pum2, Qrich2, Rab29, Ranbp2, Rangap1, Rap1gap2, Rasa1, Rb1cc1, Rbm15, Rbmx2, Repin1, Retsat, Rif1, Rnf123, Rnf13, Rnf6, Rrp12, Rtel1,
Scai, Scrn1, Sdcbp, Senp1, Senp2, Sephs1, Setbp1, Sh3bgrl2, Shisa5, Sigmar1, Sirt1, Slc16a3, Slc22a3, Slc29a2, Slc30a1, Slc52a3, Slc5a1, Smad1, Smad3, Smox, Smpd4, Snca, Sort1, Spag4, Spast,
Spata46, Spin1, Stau2, Stx1a, Sult1e1, Sumo1, Sun1, Sun2, Sun3, Sun5, Surf4, Syne1, Syne2, Syne3, Syne4, Taf3, Tbc1d20, Tchp, Tent4a, Terb1, Terb2, Tet1, Tex2, Tfdp1, Thap7,
Tm7sf2, Tmc6, Tmc8, Tmco5, Tmem109, Tmem120a, Tmem120b, Tmem147, Tmem168, Tmem176b, Tmem18, Tmem201, Tmem38a, Tmem43, Tmem53, Tmem97, Tmpo, Tmx4, Tnks, Tnrc18, Tor1a, Tor1aip1, Tor1b, Tpr, Tra2b,
Trim27, Ttc12, Tug1, Txlng, Ugt2b1, Ugt2b35, Ugt2b36, Ugt2b37, Ugt2b38, Ugt2b5, Unc50, Utp18, Vapa, Wdfy3, Wdr3, Wtap, Xpo1, Yeats4, Zbtb1, Zc3hc1, Zfp354c, Zfp383, Zmpste24
